P-type sodium:potassium-exchanging transporter activity
Bos taurus, Gene Ontology annotations

Enables the transfer of a solute or solutes from one side of a membrane to the other according to the reaction: ATP + H2O + Na+(in) + K+(out) = ADP + phosphate + Na+(out) + K+(in).

Identifier: GO:0005391
Synonyms: P-type sodium:potassium-exchanging ATPase activity; sodium/potassium-exchanging ATPase activity; sodium/potassium-transporting ATPase activity; sodium:potassium exchanging ATPase activity; sodium:potassium-exchanging ATPase activity
Parent terms: is a P-type sodium transporter activity; is a P-type potassium transmembrane transporter activity
Aspect: molecular function
Evidence codes: IEA electronic annotation; IMP mutant phenotype; ISS sequence or structural similarity

Genes annotated directly (4):
- ATP1A1 (ATPase Na+/K+ transporting subunit alpha 1): enables, IEA; ISS
- ATP1A2 (ATPase Na+/K+ transporting subunit alpha 2): enables, IEA
- ATP1A3 (ATPase Na+/K+ transporting subunit alpha 3): enables, IEA
- ATP1A4 (ATPase Na+/K+ transporting subunit alpha 4): enables, IMP (occurs in sperm; occurs in membrane raft) PMID:28833817; IEA
